# BIRB-1017

Organism: Homo sapiens
Source: Probes & Drugs

Targets (5):
- LYN (LYN proto-oncogene, Src family tyrosine kinase): biochemical pActivity 6.0
- RAF1 (Raf-1 proto-oncogene, serine/threonine kinase): biochemical pActivity 6.4
- MAPK9 (mitogen-activated protein kinase 9): biochemical pActivity 8.7
- ABL1 (ABL proto-oncogene 1, non-receptor tyrosine kinase): biochemical pActivity 6.0
- SRC (SRC proto-oncogene, non-receptor tyrosine kinase): biochemical pActivity 6.0
